Organism: Caenorhabditis elegans
Source: Gene Ontology annotations
Aspect: biological process
Evidence codes: IMP mutant phenotype

Genes annotated directly (1):
- egl-4 (cGMP-dependent protein kinase;cGMP-dependent protein kinase egl-4): involved in, IMP (happens during WBls:0000041; occurs in intestine; occurs in hypodermis; occurs in body wall muscle cell) PMID:12571101

GO term: negative regulation of organ growth
Any process that stops, prevents, or reduces the frequency, rate or extent of growth of an organ of an organism.
Identifier: GO:0046621
Parent terms: is a regulation of organ growth; is a negative regulation of developmental growth; is a negative regulation of multicellular organismal process
Regulates: negatively regulates organ growth
